head development
Macaca mulatta, Gene Ontology annotations

The biological process whose specific outcome is the progression of a head from an initial condition to its mature state. The head is the anterior-most division of the body.

Identifier: GO:0060322
Parent terms: is a animal gross anatomical part developmental process
Child terms with annotated genes: brain development (288); head morphogenesis (16); face development (18)
Aspect: biological process
Evidence codes: IEA electronic annotation

Genes annotated directly: involved in, IEA (7):
- CCDC32 (coiled-coil domain containing 32)
- LDB1 (LIM domain binding 1)
- CHD7 (chromodomain helicase DNA binding protein 7)
- LHX1 (LIM homeobox 1)
- SSBP3 (single stranded DNA binding protein 3)
- FLRT3 (fibronectin leucine rich transmembrane protein 3)
- STRA6 (signaling receptor and transporter of retinol STRA6)

Further genes annotated to more specific terms (298):
BMP2, CLN5, CNTN5, WNT7B, BRINP1, WNT2B, NRCAM, GRHL2, TUBA4A, TGFB2, LRP6, ASCL1, SUN1, NDE1, WNT7A, MACROD2, RTN1, EPHA7, CHD5, CTNNB1, NFIB, TBR1, ERBB4, LOC114676216, CNTNAP2,
UFM1, LOC707602, CDK5R2, DRAXIN, POU3F4, PLXNA1, AMIGO2, CRISPLD1, SOX6, AQP1, PCDH18, ROBO3, PTPN11, FOXB1, SEMA3A, KCNA1, NEUROD2, TRAPPC9, NDUFS4, VPS51, TMX2, LHX8, LRRK2, QARS1, CLP1,
MAST1, PRICKLE1, ZIC1, EPHB3, DNAJC30, INHBA, TOX, WNT3A, IER3IP1, RRAS, CCDC85C, WNT2, JHY, HTR6, PTCH1, MEIS1, RAPGEF2, ROGDI, SHH, ATF2, POU3F3, TYRO3, CSF1R, RORA, ROBO1,
CTNS, SEMA4C, PAX4, SLC6A17, LOC114675523, NKX2-1, NCAPG2, FOXG1, UGP2, LMTK1, MEIS3, DHX37, PHOX2B, TUBGCP2, GSX1, FZD6, TRNP1, MINK1, TGFBR2, BAG6, SCYL2, PROX1, PPT1, EP300, SLC1A1,
C11H12orf57, PBX4, CNTN1, VAX2, POU3F1, SEMA3E, MEIS2, ATP6AP2, WHRN, HSPA5, BLOC1S6, RTN4, NAV2, CDK5RAP2, MINDY4, NEUROD1, EPHB2, CX3CR1, AMIGO1, EOMES, ADAT2, AFG2A, NRG1, SEMA6B, CDK5R1,
KDM4B, GIT1, MDK, KIF26A, NNAT, NKX2-6, RTN3, GRID2, DCT, PROP1, MACROH2A2, SOX15, MACO1, FEZF2, FOXC1, RTN4RL1, EN1, APOD, LOC702851, LOC114674748, DLL1, OTX1, MFSD2A, CD3E, NTRK2,
ZNF365, ATF5, FZD4, VAX1, TAF1, SUN2, BTBD3, COQ8B, CIC, KIF14, PAFAH1B1, WNT1, C3H21orf91, KDM2B, CHL1, NOG, CBLN1, ADGRG1, PAX6, PHACTR1, RAC1, CRISPLD2, SLC6A4, NARS1, PTF1A,
FEZF1, NFASC, SOX4, SEMA3C, ZMIZ1, DIAPH1, SOX3, UFC1, SALL3, GIT2, TSKU, CHD8, DSCAML1, ZNF335, PBX3, DISC1, FXR1, HES5, TTBK2, AIM2, PALS1, PLXNA3, SALL1, SHROOM4, ZIC3,
LMX1A, PTCHD1, WNT9B, SRGAP2, SIX3, CXCR4, PLXNB2, NUMBL, SMG9, AKNA, ANKRD11, ATXN1L, RTN2, SEZ6L, NEUROG2, SMC2, GPR158, OPHN1, PDSS2, FZD3, MSX1, EDNRA, NDNF, EMX2, GSK3B,
WNT3, NUMB, SETD1A, EML1, BPTF, BMP4, SZT2, HOOK3, TGFB1, SOX21, FAIM2, FOXJ1, SMO, TGFB3, NOTO, PBX2, FOXP2, PCM1, DAB2IP, EMX1, OGDH, TBC1D23, NRP2, SOX11, SMC4,
EGR2, ARL13B, CEND1, NIPBL, TMEM108, HSPG2, LHX6, NEUROG1, MATCAP1, SHANK3, ROBO2, GSX2, COL4A1, AMIGO3, RAB3GAP1, SEZ6L2, SCT, UQCRQ, PLXNA4, BGLAP, PBX1, SEZ6, FUT1, ARNT2, EFHC1,
RTN4R, ATXN1, SEMA3D, PLCB1, BMP7, MCPH1, SLC23A1, WNT5A, RELN, HESX1, SEMA3G, NDEL1, ANAPC7, CENPF, DMBX1, LAMB1, DIXDC1, WDR62, METTL14, RTN4RL2, POU3F2, FAT4, SLIT2
